Organism: Xenopus tropicalis
Source: Gene Ontology annotations
Aspect: cellular component
Evidence codes: IBA biological aspect of ancestor

Genes annotated directly (1):
- alkbh4 (alkB homolog 4, lysine demethylase): is active in, IBA

Further genes annotated to more specific terms (2):
rtkn, anln

GO term: contractile ring
A cytoskeletal structure composed of filamentous protein that forms beneath the membrane of many cells or organelles, in the plane of cell or organelle division. Ring contraction is associated with centripetal growth of the membrane that divides the cytoplasm of the two daughter cells or organelles.
Identifier: GO:0070938
Parent terms: is a cellular anatomical structure
Child terms with annotated genes: actomyosin contractile ring (2)
